Organism: Saccharomyces cerevisiae S288C
Source: Alliance of Genome Resources disease annotations
Evidence codes: IEA electronic annotation; ISS sequence or structural similarity

Associated genes (1):
- SPT15 (TATA-binding protein): implicated, ISS based on TBP (Hsa) PMID:11448935 | implicated via orthology, IEA based on TBP (Hsa), Tbp (Mmu)

Disease: spinocerebellar ataxia 17
An autosomal dominant cerebellar ataxia that is characterized by chorea, dementia, dystonia, spasiticity and seizure, has material basis in CAG repeat expansion in the TBP gene.
Identifier: DOID:0050967
Synonyms: cerebelloparenchymal disorder II; CPD2; CPD, late-onset recessive type; HDL4; Huntington's Disease-Like 4; Huntington Disease-Like 4
Parent terms: is a digenic disease; is a autosomal dominant cerebellar ataxia; is a olivopontocerebellar atrophy
